Transcription factor: ZNF578 (zinc finger protein 578)
Species: Homo sapiens
Database: ChEA3 tissue library, circulatory
Content: genes co-expressed with the factor in samples of this tissue

Co-expressed genes (300):
RP11-382D8.5, LIPH, SYT14, IAPP, TMEM105, TAT, AC019109.1, LINC03042, RP11-339B9.1, IZUMO2, CDHR4, CPB1, CAPN12, RP5-994D16.11, HMGB1P39, MTND2P12, RP11-570L14.1, RP11-503N18.5, GPR35, IGHVII-20-3, CADM1, SLITRK5, B3GAT2, CACNA1A, CMB9-22P13.1,
GBP1P1, RP11-209M4.1, KCNJ3, CTB-159G17.3, PEAK3, RSPH10B2, SCYL3, RHBG, OLA1P2, BTN3A2, FUT2BP, MS4A10, MTCO1P25, APOBEC3D, PLD5, UNGP1, UBE2L5, KLRK1, CTC-543D15.1, RRN3P3, MACC1, GSDMA, BCL2L14, EIF5AP2, DCD,
KCNH6, AZU1, SLC26A4, RP11-451G4.2, RSPH10B, GABRG3, PAQR8, RP11-617J18.1, RASGRP4, FAM186A, AL354828.1, CNR2, ELAVL3, CNNM2, RP11-15G8.1, RP13-93L13.2, NEUROD1, ABHD1, POU2F3, DDX25, HMGN1P14, RPL21P135, ADD2, CHIAP2, BCL11A,
CA14, CRIPT, CTRC, ZNF280B, AC012454.4, RPS6KA6, FRMPD1, CCNB3P1, RP11-58E21.1, IQCN, RP11-791G16.2, LIN52, MIX23, CTSW, MINAR2, RIC8B, RP11-34P1.1, MARVELD3, CYP3A43, GCNT3, TINCR, SLC5A5, MIXL1, AC016712.1, KCNG4,
LILRA5, RIPPLY3, STAC2, CTD-2521M24.4, C1QTNF2, BMP3, PCDHA9, MOGAT3, LLNLF-187D8.1, BCL2L15, GRAMD2A, SUMO4, CNDP1, CA6, ZNF688, ZNG1E, ANKRD62, THRB, MYL10, TBXA2R, LCMT2, KLHL35, DNAAF1, PAQR7, KCNT1,
RP11-358L22.2, FGF23, PPIL6, KLHL34, SLC36A2, RP4-701O16.5, ZNF268, NOG, SIX3, MDS2, BACH2, SFT2D3, RP11-154D6.2, CICP27, MYO15A, RNF222, RBM22P2, AMER3, GPM6A, SLC25A45, PCNX2, SRARP, UBTFL9, ARID3A, ANKS1B,
VRK3, PCDHB1, AP1M1, PGBD5, SWSAP1, KB-1980E6.2, RP1-296G17.3, AC013474.4, SLC60A2P1, SENP7, CHST5, SLC17A8, SLC25A48, ZNF99, CELF5, CRB1, PDZD7, GEMIN6, CDH7, CNEP1R1, MTHFD2P1, PHACTR1, ADAM29, EIF3EP2, GJD2,
PNPLA1, PRRG3, KCNJ2, LYPD5, AC110926.4, RP11-515E23.1, FAM124A, FAM153CP, CCDC170, MEFV, LYPD4, TTC39C, SULT1A1, SV2C, C10orf67, AC091493.1, AICDA, RP1-190J20.2, RPSAP36, PPM1N, CELF4, APOOL, CHGB, RP11-354K4.1, GRM3,
ZNF284, AC006509.7, RP5-928E24.4, CLEC3A, CEACAM8, FFAR2, MYO3B, CIROZ, SLC3A1, DLX6, LRRC4C, SLITRK2, RP11-492D6.3, NEK8, KCNJ14, EYA1, EEF1A1P31, HERPUD2, ARHGEF26, RPL23AP87, BCDIN3D, RGS16, FAM76A, GGT6, RP11-643G16.4,
MIR9-1HG, VDAC1P8, SLC7A9, MLLT3, CTC-479C5.12, MARCHF6, NMD3, AC005154.7, NKX3-1, B3GALT1, CRPPA, CPEB1, RPS13P2, SYT12, RP11-113I24.1, BICDL2, KLK11, HNF4A, DPP6, TTC22, AGMAT, ATP1A4, OR9Q1, SPATA17, PAN3,
AC005086.2, PER2, ABC13-47656900H15.1, SLC15A1, AC004386.4, AC002429.5, PCDHA5, CFAP251, UBTFL11, GRIN2A, RND1, TMEM68, HMGN2P17, FGF8, CD3G, RUNDC3A, ZNF835, RIC3, LDLRAD1, CCT6B, G6PC2, WIPF3, OPRK1, HTATSF1P1, IZUMO1,
Z97634.3, AC005176.2, BAP1, TTLL2, CFAP107, NPAS3, CCDC158, SEZ6, NAALADL2, RPS3AP46, AL354828.2, MSR1, FLG2, OR51E2, LRTM1, GCM1, AC073055.2, RP11-484L7.1, METTL2A, TBR1, CNOT9, PLAG1, C6orf132, WDR97, RNF157
